GOBP_MAINTENANCE_OF_PROTEIN_LOCATION_IN_NUCLEUS
Homo sapiens, MSigDB 2026.2.Hs, GO biological process

maintenance of protein location in nucleus

Exact source: GO:0051457

Members (20):
BARD1, SUN1, TAF3, RANGAP1, MORC3, TAF8, TOPORS, SYNE1, PML, SP100, SKP1, ARL2BP, HNRNPU, BBS4, PARK7, ARL2, SUN2, FAM76B, PGR, SUPT7L
